# cisapride

Organism: Homo sapiens
Source: DSigDB
Evidence: ChEMBL activity

Targets (7):
- KCNH2 (potassium voltage-gated channel subfamily H member 2)
- HPSE (heparanase)
- CYP2D6 (cytochrome P450 family 2 subfamily D member 6 (gene/pseudogene)): Potency 251.2 nM; AC50 251.19 nM
- CYP3A4 (cytochrome P450 family 3 subfamily A member 4)
- CYP2C9 (cytochrome P450 family 2 subfamily C member 9)
- CYP1A2 (cytochrome P450 family 1 subfamily A member 2)
- CYP2C19 (cytochrome P450 family 2 subfamily C member 19)
